Organism: Caenorhabditis elegans
Source: WormEnrichr library Coexpression Predicted GO Biological Process 2018
Set type: genes predicted for the term from their co-expression with genes already linked to it

Genes (200):
dlk-1, osm-3, npr-28, cdka-1, gar-1, unc-16, F46F11.1, inpp-1, nca-2, rbc-1, tag-180, F10E7.9, sma-9, lgc-56, dop-5, F54C9.7, gbb-2, tyra-3, rimb-1, hda-4, unc-53, unc-10, egl-4, ace-2, trp-1,
plx-1, tank-1, klu-2, snt-4, pde-4, unc-36, rpm-1, clip-1, acy-1, rab-3, unc-80, ncr-1, dyn-1, che-3, marc-5, scd-2, che-12, cca-1, gbb-1, unc-73, ncx-5, tbc-17, frm-3, lgc-39, camt-1,
lim-4, madd-4, flp-1, nlp-14, gcy-8, unc-9, dop-3, dop-2, syd-1, lgc-58, mec-1, gpa-3, glr-5, unc-25, par-1, zfh-2, twk-43, mef-2, ckk-1, unc-77, sbt-1, gcy-32, gcy-15, tmc-1, osm-1,
trp-2, unc-41, ubc-17, bbs-8, acy-2, slo-2, ccb-1, gcy-28, qui-1, tbc-8, aex-3, ser-3, B0198.3, ser-4, jph-1, egl-21, npr-3, amt-3, egl-10, mgl-3, lin-59, daf-5, rbf-1, kcnl-2, lad-2,
ptp-3, pkc-1, unc-68, gpa-7, unc-103, cpna-5, eat-4, jac-1, slo-1, unc-13, unc-7, ist-1, rga-6, ckr-2, plc-1, lgc-38, pifk-1A, mca-3, ptl-1, aat-5, trpp-8, mapk-15, lrk-1, unc-26, unc-18,
pde-1, gar-3, egl-19, acr-5, hif-1, lin-2, lgc-30, grk-2, lin-14, lgc-50, ida-1, dgk-1, glc-3, olrn-1, pmr-1, cha-1, gcy-18, jnk-1, cccp-1, tpa-1, gcy-22, abts-1, bug-1, pdfr-1, gap-1,
plx-2, frm-1, twk-39, kin-29, unc-49, epg-5, cal-4, ncx-4, cmk-1, npr-16, gpcp-1, glr-1, unc-63, unc-104, sax-7, K11H12.9, F21D12.3, cab-1, tbc-18, tax-6, pde-6, daf-37, egl-8, mec-4, sulp-1,
lgc-4, abts-3, kvs-1, egl-2, ift-139, gnrr-4, dkf-2, unc-79, mgl-2, tbc-16, unc-2, che-11, kcc-2, unc-14, gar-2, M03C11.1, sol-1, sad-1, trk-1, exc-5, pde-3, daf-4, mec-18, kin-1, pac-1

Gene set: cellular response to salt (GO:1902075)
